Set: Panuveitis
Species: Homo sapiens
Database: Enrichr library Rare Diseases AutoRIF Gene Lists
Set type: genes associated with a disease
Resource: https://amp.pharm.mssm.edu/geneshot/

Genes (110):
- ABO (ABO, alpha 1-3-N-acetylgalactosaminyltransferase and alpha 1-3-galactosyltransferase)
- ACE (angiotensin I converting enzyme)
- ADA (adenosine deaminase)
- AHR (aryl hydrocarbon receptor)
- APC (APC regulator of Wnt signaling pathway)
- BAD (BCL2 associated agonist of cell death)
- BCR (BCR activator of RhoGEF and GTPase)
- BORA (BORA aurora kinase A activator)
- C2 (complement C2)
- C3 (complement C3)
- C5 (complement C5)
- CAD (carbamoyl-phosphate synthetase 2, aspartate transcarbamylase, and dihydroorotase)
- CCL2 (C-C motif chemokine ligand 2)
- CCL4 (C-C motif chemokine ligand 4)
- CCL5 (C-C motif chemokine ligand 5)
- CCR1 (C-C motif chemokine receptor 1)
- CCR2 (C-C motif chemokine receptor 2)
- CCR3 (C-C motif chemokine receptor 3)
- CCR5 (C-C motif chemokine receptor 5)
- CCR7 (C-C motif chemokine receptor 7)
- CD14 (CD14 molecule)
- CD19 (CD19 molecule)
- CD27 (CD27 molecule)
- CD28 (CD28 molecule)
- CD34 (CD34 molecule)
- CD4 (CD4 molecule)
- CD40 (CD40 molecule)
- CD44 (CD44 molecule (IN blood group))
- CD68 (CD68 molecule)
- CD69 (CD69 molecule)
- CD80 (CD80 molecule)
- CD86 (CD86 molecule)
- CFH (complement factor H)
- COIL (coilin)
- CRP (C-reactive protein)
- CTLA4 (cytotoxic T-lymphocyte associated protein 4)
- CXCL1 (C-X-C motif chemokine ligand 1)
- CXCL10 (C-X-C motif chemokine ligand 10)
- CXCL8 (C-X-C motif chemokine ligand 8)
- CXCL9 (C-X-C motif chemokine ligand 9)
- CXCR3 (C-X-C motif chemokine receptor 3)
- ECD (ecdysoneless cell cycle regulator)
- ERAP1 (endoplasmic reticulum aminopeptidase 1)
- ERG (ETS transcription factor ERG)
- FAS (Fas cell surface death receptor)
- FES (FES proto-oncogene, tyrosine kinase)
- FOXP3 (forkhead box P3)
- FUS (FUS DNA/RNA binding protein)
- GAN (gigaxonin)
- HLA-A (major histocompatibility complex, class I, A)
- HLA-B (major histocompatibility complex, class I, B)
- HLA-C (major histocompatibility complex, class I, C)
- HLA-DRB1 (major histocompatibility complex, class II, DR beta 1)
- HNRNPA2B1 (heterogeneous nuclear ribonucleoprotein A2/B1)
- HP (haptoglobin)
- ICAM1 (intercellular adhesion molecule 1)
- IL10 (interleukin 10)
- IL12RB2 (interleukin 12 receptor subunit beta 2)
- IL17A (interleukin 17A)
- IL17C (interleukin 17C)
- IL18 (interleukin 18)
- IL1B (interleukin 1 beta)
- IL2 (interleukin 2)
- IL23R (interleukin 23 receptor)
- IL27 (interleukin 27)
- IL2RA (interleukin 2 receptor subunit alpha)
- IL33 (interleukin 33)
- IL6 (interleukin 6)
- INA (internexin neuronal intermediate filament protein alpha)
- ITCH (itchy E3 ubiquitin protein ligase)
- KIR3DL1 (killer cell immunoglobulin like receptor, three Ig domains and long cytoplasmic tail 1)
- KIT (KIT proto-oncogene, receptor tyrosine kinase)
- KLRC4 (killer cell lectin like receptor C4)
- KY (kyphoscoliosis peptidase)
- LTA (lymphotoxin alpha)
- MAL (mal, T cell differentiation protein (MAL blood group))
- MBP (myelin basic protein)
- MEFV (MEFV innate immunity regulator, pyrin)
- MICA (MHC class I polypeptide-related sequence A)
- MIP (major intrinsic protein of lens fiber)
- MPO (myeloperoxidase)
- MSC (musculin)
- MTHFR (methylenetetrahydrofolate reductase)
- NLRP3 (NLR family pyrin domain containing 3)
- NOD2 (nucleotide binding oligomerization domain containing 2)
- NOS2 (nitric oxide synthase 2)
- NOS3 (nitric oxide synthase 3)
- PDCD1 (programmed cell death 1)
- POLE (DNA polymerase epsilon, catalytic subunit)
- PTGS2 (prostaglandin-endoperoxide synthase 2)
- PTPN22 (protein tyrosine phosphatase non-receptor type 22)
- REN (renin)
- RHO (rhodopsin)
- RORC (RAR related orphan receptor C)
- RPE (ribulose-5-phosphate-3-epimerase)
- SRI (sorcin)
- STAR (steroidogenic acute regulatory protein)
- STAT3 (signal transducer and activator of transcription 3)
- STAT4 (signal transducer and activator of transcription 4)
- TG (thyroglobulin)
- TGFB1 (transforming growth factor beta 1)
- TLE5 (TLE family member 5, transcriptional modulator)
- TLR2 (toll like receptor 2)
- TLR4 (toll like receptor 4)
- TLR9 (toll like receptor 9)
- TNF (tumor necrosis factor)
- TNFAIP3 (TNF alpha induced protein 3)
- TNFRSF1A (TNF receptor superfamily member 1A)
- TTPA (alpha tocopherol transfer protein)
- VEGFA (vascular endothelial growth factor A)
